Gene set: KDM5B (part 3 of 4)
Species: Homo sapiens
Database: Harmonizome dataset ENCODE Transcription Factor Targets
Description: lysine (K)-specific demethylase 5B.  (NCBI Entrez Gene Database, 10765)
Link: http://www.ncbi.nlm.nih.gov/gene/10765
Set type: transcription factor
Association: target gene-transcription factor associations by binding of transcription factor near transcription start site of gene
Measurement: transcription factor DNA-binding by ChIP-seq

Genes, continued:
MIR1180 GNG7 RNF145 CNGA4 SCARF1 EXOC5 MRPS33 CDC42EP1 SCRN3 RHD PDGFB PISRT1 EEF1B2 HNRNPLL LUC7L3 A1BG GANC MYO5C PRKRA KAT2A SH3BP2 ARL6IP4 CKB HCFC1 LOC441666
CHORDC1 OSBPL9 HRH3 HOTTIP BCCIP MINAR1 ANKRD34B MUC6 PPM1M PSMA7 PRSS35 CCNA1 SETD5 AK8 DLX4 FRA10AC1 MIR663B ARHGEF3 PLD5 DTWD2 EAPP ABHD16B NR0B2 KLHL7 MSRA
RAMP3 GALNT3 SEC24C AARSD1 ETV6 CNPY1 HSP90AA1 C10orf105 PSMD3 FAM222B C3orf62 PRP4K IFIT5 HOXD1 IL17RD BCLAF1 EEF1G CMTM5 IFT140 PSAP NADK POP5 CEP95 DAZAP1 DACH1
ARHGEF26-AS1 C10orf95 SH3BP1 NICOL1 IL16 FLJ44635 CCDC12 SCLT1 MAPRE1 ALPK3 NUP62CL PTPN3 GDF15 NIPSNAP1 LOC100335030 CCDC177 AMIGO2 BRWD1 BEND6 FAM156A RPL19 ERAP1 RPS6KB2 ABT1 MIR4326
PATE4 CDC14B SCRT1 PLA2G4C CSNK1G1 LGR5 CPZ RUVBL2 CCDC18 C3orf38 KLHDC2 AQP11 PLPPR3 MICOS13 GNAT1 EPPIN-WFDC6 LOC493754 FAS DCTN6 MATR3 HBG1 MIR101-2 IQCB1 ADORA2A NDFIP1
C2orf68 LOC100128288 KATNAL1 NAT14 LINC00111 RREB1 BATF3 LYSMD2 CAPN3 FFAR1 CDCA7 CBLN3 MSRB3 MYBBP1A COA1 EEF1E1 FRAT2 NSL1 HOXB13 NNT PLEKHO2 PNPLA1 MTF1 NFKB2 MIER1
GALNT12 COMMD10 SCD5 PACSIN3 MAX P2RY2 SCAF11 HMGN5 LINC01194 MIR937 BRCC3 PSMC3IP LRP10 PIK3IP1 SLC17A7 SBK1 RNF168 FAM124B PCDHAC1 MIR490 PFAS PPIH CD276 HK3 ATG14
MUC2 ING5 CINP ATP6V1B2 ERCC3 PDE8A ATOSB DPEP1 LIX1L GHRHR ANKRD42 OR1N1 CPNE6 NPR3 MIR4453 LYPD1 LRRC2 PGBD2 MLLT6 ATP5PB CIBAR1P2 MUC12 RAB11A KCND3 KCTD19
PPCDC C11orf58 WASHC5 C14orf180 CPLANE2 PARK7 RAB40C IFITM2 LEFTY1 MYO7A CHEK2P2 RUMY1 OTUD6A LAMP3 BRSK2 PARP2 COCH COPB2 LRRC14 FLJ43879 DLGAP5 RFK RTCA GIT2 NDUFB11
H2BC20P DNAJB3P BMP6 CNTRL FUT2BP STPG4 RIC8B GNA12 BRIP1 MIR548AN C1QTNF5 CABLES2 MAP3K7 RPS3 GAD1 BTAF1 SAMD13 MIR4535 PRPF3 INTS9 NXT2 PGGT1B MAPK9 CYFIP2 NEK4
MCU BCL10 RNF13 PLEKHM1P1 PLEKHA3 LINC00574 DNAJC5 NOL11 RAI14 C19orf12 CYP2W1 AGAP1 NPEPPS ATXN7L3B LY6E SCG3 RABGEF1 KBTBD4 CYLD FZD4 CREB3L3 SH3KBP1 PIK3CG POLD3 ANKRD33B
CFAP61 RPLP1 RAD51AP1 NLN FYCO1 MIR4657 AP1M1 PPM1L ARMCX4 NBPF1 HAGH INMT AIFM1 CD80 MUTYH ACAN RAP1B GET3 PHF14 RETREG2 ATG12 FZD1 AP2M1 HSD11B2 KRT1
CTSL PAEP MIR4757 DLG2 PCBP4 PIK3R3 BLOC1S5 FAM193B ACLY GSPT2 MIMS1 BEX2 FOS COL18A1-AS1 PTCD3 BRD10 POGLUT1 SACK1C NPL ARHGDIG COPB1 CD2BP2 PACRGL C1S ARSK
NDRG3 PHF24 ATPAF1 FAM138D FAM47E RBM5 CCND2 FOXI2 DOCK5 ARHGAP19 ACTG1 RHBDF1 ESYT2 PTGES3 METAP1 DAGLB PRAM1 MIR4730 ABCA7 SARNP LDLRAD4 NDUFAB1 QSER1 NABP1 CSNK1G2
S1PR1 KSR2 HIGD2B NACAD TENT2 CALU JMJD7-PLA2G4B RABGGTB MAPK14 PGF LOC151174 MAP4K3 ARHGEF7 DNA2 RPF1 HADH SLC17A5 B4GALT3 ARHGAP11B DPP3 ARL13A DMXL1 THAP12 SIVA1 PLXND1
GM2A TWNK PNLDC1 PTS FGF5 BTN3A2 LMBRD2 ANKRD63 IFT25 GLO1 NOM1 DAAM1 LOC646938 RBM42 SEPTIN4 LYRM1 CERCAM RCN1 CCDC197 ALG12 ARL8B FBXO9 NUDT12 CSTA IDI1
NDUFAF1 PUS7 RASSF10 H2BC5 HDHD2 LOC389705 LETMD1 KBTBD6 DSC1 INTS3 DTX4 ME1 CLDN15 KLHL21 ALDH16A1 S1PR2 MIR4711 ACTMAP METTL3 ROCK1P1 AP1S1 LMNB2 MED7 LGI3 GART
PDE9A DCBLD1 KAT14 GCC1 PFKL CCNG1 SGO2 MYO9A SDHC KCNJ6 EXTL2 MIR3153 CYP2E1 CNPY2 CCDC150 PCYT1A AQR PGBD4 RP2 LOC100507462 CSTF1 H2AC18 CLN3 SEMA6C ADGRG6
AREL1 CCDC102A LINC00265 C6orf132 PRKCQ DUS1L CTSZ HCCS NPBWR1 C8orf44-SGK3 DUSP5 CYB5A NEDD4 NDUFB5 CEP63 SLBP MGST2 RAB41 IFNGR2 GAN RFESD C1orf116 GNAO1 PRELID1 NFE2L2
PFKM AP3D1 ELOF1 PHYHD1 DDX39B DDX59 HELLS COL16A1 MPDU1 CHRDL1 LOC283922 PDE12 ACTR8 ATG13 KIF5A SFTPA1 IGBP1 ABHD2 KPNB1 HBZ CMPK1 KRT77 ACOXL NR2F2 MIR1260A
MARCHF7 ADH5 GPRC5B SHISA8 FAM86HP RLIG1 GPR32 GPRASP3 DGKH PCMTD2 LOC100506804 MAGEB2 SERTAD1 RASA2 KCTD21 FANCD2 RPS6KA1 MIR146B CEP57L1 MIR26B MIAT OAZ3 CCDC87 PLK5 GLB1L3
PDE3B APOC3 KLF7 BIN2 ALMS1 PARP15 MIR2392 MOCS3 OR4C3 MIR4522 INTU CBL FRMPD1 SAMM50 SDF2 CPT1C PPP1R12A ADPRM PSMG1 IL9R CCK CAMSAP3 GORASP2 CARM1 LOC100499194
AVEN CPS1 LPL MOV10L1 RTRAF MTMR12 CTNNAL1 BLVRB BSND LOC100287944 MRPS30 NEK2 CYBRD1 RAB3B PYGL CDR2L CASP6 MKRN3 LAMA3 SERBP1 HIVEP2 PLA2G4A MTARC2 PWWP2B AMOTL1
ABRAXAS2 GPAA1 GLRX FMR1 FAM111A EIF4E JUP CENPI MMUT ARID4B ARID1B DNER C8orf74 MTUS1 HEXIM2 GHRL ADORA1 JADE2 CIAPIN1 AVPI1 SDHAF1 GLDC ARFGEF1 DDR2 PPFIBP2
RABEP1 RCN2 DORIP1 RSPRY1 RFC1 CHKB-CPT1B JUNB PPP1R42 PLSCR3 RBM18 HELB ANKRD13C-DT OR13H1 AEN GAREM1 MRPS21 POU4F1 NDC1 RABL6 AKAP9 MRAP2 B3GALNT2 AGXT2 ESYT1 PRAF2
DDX19B ARMC5 HIRIP3 PLCL2 MGARP NEURL4 NXPH1 CHMP2B OR8B4 SFTPB PTPN6 NAA40 PABIR2 KBTBD8 HBS1L MIR4540 GLT1D1 PLEKHA1 ANKRD13C CEP131 PLA2G3 FOXL2 IRF7 MTRES1 DHX57
DCUN1D5 FRS2 ENPP1 JAZF1 EMC1 PABPC4 MAK SFMBT1 INPP4A C5orf34 ALCAM PIP4K2B CKAP5 TMT1A LZTFL1 S100A1 HTR5A MDS2 SARS1 HAX1 METTL15 RBKS GRIA3 FAM3A SEPTIN8
CNN2 MIF PPP1R7 ANKRD20A5P DLL4 COL19A1 PRSS55 ERI3 FOXK2 RAB4A FBXL18 PHF21A COXFA4 DNAJC19 DPCD PCDHGA12 COLGALT2 SDHAP3 NXPH2 ASAP3 HMGCL MIR1538 EMX2OS PDE1A GJC3
CEP250 GJD4 DLEC1 KXD1 SERGEF KIAA1328 PGAM5 MBTPS1 MIR3193 AKR7A2 PSMD8 NDUFA13 PRSS37 PLPP6 SETD7 KLHDC4 COMP ITPRIP CCDC9 LOC100128076 PREX2 CYB5R3 OSMR ACBD7 GTF3C5
MIR23A PAPLN SHD M6PR PSMC3 ANLN NHEJ1 LCMT2 AKR7A2P1 MIR4530 CTTNBP2 MIR26A1 FLOT2 PARD6B EPO MSANTD1 GAL3ST3 KDF1 HSPA6 FOXRED2 HIP1 C2CD2L SH3YL1 BCKDHA PAQR7
AIG1 LINC00466 POC1A KIAA0040 SDHAP1 OPRD1 ADRA2B CASC2 NHLH1 AKIRIN2 PCDH8 CRYBB1 MC1R RPTOR BMPR1A ANO6 PKP1 PIGO TEPSIN LAMTOR2 SIKE1 RPS26 DTX2 CIMIP5 LRRC43
MIR885 DPY30 MTMR14 LOC100289561 PCDH9 OCRL PCSK4 MCTS2 CEP152 FAM20B FUT7 NRXN2 MIR1236 CKS2 PRELID2 ISLR2 PTP4A1 IFT38 CACFD1 KIF9 GOSR1 MIR4632 RAB2A IFT80 ALG11
KLK13 MIR2861 ATP5IF1 RPP30 FBXO6 MRPL23-AS1 SERTAD4-AS1 ILF2 MCTS1 COPS7B NFIC GPR155 MTMR1 GTF2H5 SLC49A4 CCDC42 ACSF3 ENTPD7 ESRP2 POLN PPFIA3 AP1G2 SIX5 MIR181D PMAIP1
DUSP12 CBFA2T2 MAFB POLDIP2 C9orf50 DNMT3L ISCA2 RGN PITPNB DUSP23 PITRM1 HEMGN IL17RB GLIPR1 H1-3 BANP ERP44 RAD54L C2CD4A PCSK7 S100P KPTN CPVL CSK RNU12
RCBTB1 RNF170 PHB2 LOC100507091 LOC646214 RBM45 CD302 MTCP1 PEA15 SGSH EBP FXYD5 C1orf216 MIR153-1 PHYHIPL MTCH2 NUDCD3 DYM REDIC1 NCBP3 GJB1 POLD2 SLC11A2 PITPNC1 FSTL1
FAM13B L3HYPDH KLHL13 HS3ST2 OR4N4 FARP2 CX3CR1 EWSR1 PRSS36 CCDC180 MRNIP GID4 ARHGEF11 RNF115 ESM1 FRG1 KLHL20 NCAPD3 C19orf33 EGFEM1P NAA15 RIPPLY3 C20orf96 C2CD4C ASNS
PRKD2 KBTBD11 H1-10 AXIN1 DNAH14 CHMP3 ALG6 RETREG3 RUSF1 MED1 LRRC61 EPB41L3 ANTXR1 RNF185 CRIP1 ECHDC1 H1-5 NODAL ACD DYSF RCC1 NDUFA1 PABPN1L MINPP1 BICDL1
KIF13B MIR3141 MAP3K5 PRR7 MAPT LRIF1 GPBP1 IER3IP1 BOK ANKLE1 MAML1 PRMT2 MIR30D PAN2 MIR24-2 MAP7 GUSBP11 ARMH4 HECTD1 NDUFA7 LDLRAD1 LOC645166 H2BC6 KIAA1143 LCORL
CORO7 EIF2AK1 CEP162 ANXA6 DENND2D COQ6 PHF12 ABTB1 CDH5 BLCAP SHISAL2A METTL13 ABITRAM COP1 MACIR OCA2 DSTYK CANT1 CFAP119 LRRC41 CWC27 MANSC1 S1PR4 PITX3 LITAF
C2CD5 DHTKD1 KCND2 CLSTN1 GPC1 LIPT2 KCNJ11 BNIP2 RCOR1 CCDC22 HOXA5 CRELD2 ACVRL1 FASTKD2 CHST10 C8orf76 INAVA MAN2B1 SDHAF4 HS3ST6 MIR3649 AJUBA IPO13 MC2R FXYD4
PKN3 CCDC167 FGD5 NEDD8-MDP1 ANKRD54 HEBP2 PGAP3 GIMAP8 LRRC40 MAN1C1 JAML SERPINH1 CCDC110 PXK DSCAM FBXW11 PRR16 KCNMB3 GMPR AXIN2 RHOH EPRS1 FMR1NB AURKB NRGN
NOL12 ATRAID FMOD PSIP1 CYP27C1 NTS PNKD FAM180B KTN1-AS1 C1D PRXL2C SBK3 CILP2 C1orf52 DHRS2 LYZ LIMK1 MLLT11 MIR130A ANKRD34A PABPC1 HEATR6 HAND2 MAGI1 FOXJ1
GLUL PUS10 FBXO8 HPSE2 PFKFB2 NUS1 DOLK B3GALT1 MAP3K4 DISP2 MIR25 CYP26B1 JOSD2 RPL15 KLHL36 KLK8 MIR4505 H3C4 MIR27A ADCK1 CCDC140 ABO CLDN7 ARHGAP4 PCDHGA4
FAU NUP50 LRIG3 CALCOCO1 CBLB FTL ATP6V0A2 WASHC2C RSPO3 MRPL21 CDC42BPB ASRGL1 MIR450B SDC1 MIR425 AKR1C2 OR4M1 MIR4280 CTBP2 MYBL2 NSMCE1 AKAP10 GBF1 AGTPBP1 CHURC1
ERF EVC2 PTDSS2 EXOC2 PMS2P4 NDUFB3 LTN1 LOC100499484 LRRN2 CDCA8 SETMAR INAFM1 KMT2C PPP1R12B CHIC2 CD200 HTT-AS IPO11 PREX1 DPAGT1 PACS1 MIR3661 CAT HKDC1 PLEKHJ1
SHISA6 PSAPL1 MIR3939 MAP1A MATCAP1 GNPAT EIF4B EGF MGC16275 HOXD13 FZD7 NSUN5P2 DERL1 LUM RSL24D1 MIR98 SLC15A4 RASGRP1 MIR4746 NSA2 ICA1L ATXN1 RTTN RAB21 NBR2
NVL RPL9 MYO1D PLA2G2E ABCC12 TLE5 NDUFB4 FLAD1 ETS2 SAP18 KRT8P41 CKLF-CMTM1 CRY2 PLXNB3 PSKH1 INKA2 FAM149A FASTKD5 PTPN21 C10orf88 HILPDA BRK1 GARIN5A NR6A1 PARP4
CITED2 BTN2A2 ACTA1 RBM28 BCAT2 COQ5 C11orf65 RSRP1 UQCC4 EIF5A2 LYRM4 DISP3 EML3 OR52E2 BROX DIMT1 RELL2 LINC00471 SF3A1 ATP7B NOP14 POLD1 NTNG2 ARPC5 NFYB
SFRP5 GEM DGAT2 MAT1A MIF4GD CCT7 GUSB POR MIR339 GDPD1 CHCHD7 CCDC106 PGS1 PIK3CD-AS1 CORT HAUS6 PARP3 PHIP CERS1 CRTC3 RAP1GDS1 SHC1 NCSTN PRDM2 RNFT2
MIR4793 PPP1R3C CNN1 CFAP52 MIB1 ELP4 IDH3A PSORS1C2 NPAS4 LSM3 IL27 FBXW5 CYB5D1 CCDC85A GCLC MAGIX MAVS PLCXD2 MRPL57 DACT3 ADM2 CHST7 DSE MIR367 PELI3
PBX3 BEND4 IL17RE LOC100126784 LOC286059 GPRIN1 GPR4 RUNX1 N4BP2 SELENBP1 FBXL3 NINJ2 PXN BCR MST1L MAMSTR PLXDC1 REL DHRS13 FST SHISA4 CSPG4 LCN15 DNASE1 DNM2
C2orf69 CDS2 PRMT7 HSPA9 KBTBD13 DOCK4 MYOD1 TEDC2 EIF3M DET1 EVA1C PLCB2 RALGAPB KIF16B LOC148696 RAB35 ANKMY1 RFT1 CNOT9 SFXN4 RPS27L CEP85 NUP133 RAB1B ATRIP
LOC100506388 MIR4312 PORCN MIR448 PTPN12 LOC153684 CLBA1 PLCD3 CS LY75 LANCL3 COG7 MIR578 ADAT1 INSIG1 BCL7B RBAK LOC728613 SH2B1 KCNQ1DN FAM227B OR51B2 CALML5 ZFTRAF1 HSPA8
CLTA FKBP10 IQGAP2 DNAH7 NUDT3 C16orf95 RAB5C ATXN3 ADPRH ATAD3B NDUFS5 MFGE8 PSMC2 FBXO31 MZT2B GNA14 REST CCDC163 NPPA-AS1 PROP1 DYNC1I1 C4orf36 SCPEP1 LMTK2 SLC16A9
LTA4H MYF5 HASPIN PACRG CEP290 LIMD1 SCGB1A1 IRAG1-AS1 DESI1 CNOT4 RBAK-RBAKDN MIR3155B LOC148709 P4HA1 FZD9 DGKZ SLEAR ACSL1 MIIP PTGIS GALNTL5 PRR5-ARHGAP8 CBX3 PANX2 RNF24
MRPL9 MIR449B IRF6 RTN3 FAM91A1 GGCT P4HA2 MIR4751 RALB GP1BA ARFGAP2 LRRIQ4 LGALS8-AS1 RPS11 MIR3125 LAP3 PEX1 SERHL2 G2E3 SEMA5A GRIN3B LOC728819 MIR1248 PROCR PADI2
PPP2CB GRAMD4 MSANTD3-TMEFF1 CHAF1A QTGAL COPS3 NSUN6 SLC66A1 SIPA1L1 KCTD16 CAMK1 FOXO1 PLEKHG4B KISS1 CNP HLA-L MARCHF3 RUNDC1 OR4D5 SERP1 MRTO4 PUS3 HNRNPUL2-BSCL2 DEFB115 MAN1A2
MAGOH CYP26A1 MIR1-1 EGOT RAET1E H4C8 NHS MIR412 PHAF1 NLRP6 KANK4 PHOX2B RBBP4 ETHE1 NUCB2 NFATC4 SCO1 BEX5 RPS6KL1 ENKUR PARP9 LOC100129518 FAM27C HEMK2 LOC642846
CLDN8 PGK1 CENPO ABCB6 GRM8 C9orf72 FKBP1A-SDCBP2 ANAPC16 NAA50 ADGRF3 DNAAF3 MOB3A C12orf43 C5orf63 SEMG2 ODF2 RNASE1 ALAD CRSP8P PLEKHA2 CAMP LOC100499489 CFHR4 SCLY NPPB
DENND5A ATF7 KRTAP5-5 HNRNPD AGFG1 CDK9 CALY PIK3R1 KRT8 BMAL2 BAG1 MRTFA GOLT1A ATP2A2 MAP3K15 DIS3 POLR3GL HMGN1 NIN KIF23 PI4KB GPAT4 ANKLE2 PRR22 SCAF4
PRDM10 PER2 BTG4 CASK HPCA RALGDS FRMD8 IPO9 GET4 PPY CRAT RND1 CHST6 HDAC5 PHC3 CDIN1 LOC100506713 HIC1 ACBD5 LGALS4 RPE RRP1 PFDN5 LOC100130987 ALG14
DESI2 ATP1B1 OCEL1 ITGB2 MDH1 CEP164 ELP6 QNG1 DDX5 HPN C2orf72 GALNT14 LOC100133315 MTDH SHKBP1 NANP DNAJB4 CD320 CD5 RNASE6 PLEKHA5 COMMD2 NIFK PAF1 ARPC4
LPCAT2 CUX2 SKI EIF6 GALNT10 CHRNA10 ABCA15P LOC100130238 ARPC3 CYP2D6 MRPL15 ASPH SEC16A LOC151484 PAH MRPL23 GTF3C4 LHFPL2 RNF215 ANAPC4 PAX4 ARPIN-AP3S2 ERO1B RPRD1B MIR4732
AKAP13 PDCD10 RMND1 REXO1 INTS5 ITFG2 RAB13 PTRH1 STEEP1 PDCD4 PPIA HID1 DENND1B GOLGA7B MIR4726 NUMB NLRX1 NUP88 RAP2C RPS4X P2RX1 MIR645 BCKDHB ENTREP3 MAT2A
RAET1K LSM14A RACGAP1P1 ANKRD31 PES1 RHEB MRGPRF CLK2 DSG2 AEBP2 DEF8 DYNC1LI1 MMP17 MIR302D H4C5 DHRS7 PPP6R3 ACTR3B IL1RAP NETO2 LOC285768 DEPDC4 HDLBP MYRIP BAG2
CENPP FBXO30 EIF4EBP3 MS4A1 CFAP184 MIR135B FANCF PALMD NSMF RECQL4 KATNA1 GPATCH8 HM13 LAMTOR4 RSPO4 SGMS1 HS2ST1 RSBN1L CTNNB1 ATP1B3 CDC16 MASP1 LOC100287036 FLT1 PJA2
CBX7 CALML4 CCDC32 SCAF1 MAP1B CENPL IL36A CARD8 DCST1 ARL8A RBM11 PASK MCUB ANKS6 LOC100289361 KDM3B DEPDC1 MTFP1 MEIS1 ERMARD CORO6 CREBRF OXLD1 PCDHGA7 LSM11
ERBB3 LRIT2 RADIL CDC25C H2BC4 HBEGF CTDSPL2 FUZ PIP5K1B EPB41 PLEKHD1 GNB3 KCNQ1OT1 DYNLL1 EPN2 NCR1 ARMC6 KCND1 RPL39 HSD3B1 FUT8 POGLUT3 BNIP3 RGS22 AIRE
AGRP LDOC1 RPS6KA5 CCNJ RAB1A CTC1 DCTD FBXO38 RHEBL1 H2BC17 NMB ACOT9 GNL2 NPM3 MIR3691 FNDC8 AKT1S1 NPHP3-AS1 CIBAR1 POLR3A GIPR EEF1E1-BLOC1S5 GABBR2 PRC1 AVPR1B
RBM15 FGF8 MIR4646 MIR4536-1 CSRNP2 CACNG2 CELF1 MRS2 H2BC21 ENC1 CENPS-CORT RBM19 EXOC4 PFDN1 CCDC97 MIR378D1 NARS2 GFPT1 SENP7 MEN1 ETV3 ANKRD16 POLE2 DCUN1D3 GPR17
CDH15 FAM120AOS HTR3A MFAP1 PREP MICALL1 CRYBA2 CHML FTCDNL1 LINC02897 LARP4 PAGE5 MT1DP LOC100287846 RIPK2 QRSL1 ETV5 LINC00323 PSMD12 CA11 BLOC1S3 CEP19 DDX17 NUDT19 ITGA11
IL15 CMTM3 NBPF10 FAM53A FAM20A NELFA HPRT1 HYCC2 POMT2 GOLGB1 MANEA RHBDL2 MRM1 ODF2L DEGS1 MIR3180-5 MARF1 HNRNPDL RAB8B CA8 MRPL47 SHOX2 PCBD2 MIR3667HG CHRM2
FUBP3 FSD1L DBR1 SAXO2 APLNR MIR1915HG OGFOD1 IRF3 MIR132 MAP3K3 NCAPH2 CAMTA2 PDSS2 CH25H SGPP1 GSTM2 ACACA SH2D5 RDX NUP43 GCFC2 MIR219A2 SELENOO VMA22 F8
PSAT1 PHYKPL BTF3L4 KRT7 RAE1 APBB2 MIR4466 ANKRD26 H6PD CLTCL1 ITSN1 IL3 MYDGF CUL2 ADAMTS4 ATE1 N4BP2L1 ERH TLNRD1 ASTN2 FER1L6-AS1 ANAPC15 E2F4 COL9A3 C19orf81
NRBP2 RBBP5 CPPED1 APC MIR4743 MIR194-1 RIOK1 CDC37 SAR1B PBLD ILRUN BRD8 PRR15 FXR1 COPE AVIL KCNQ5 CNTNAP5 MYO19 MRPL48 SEPHS1 F2R DHX40 PRPSAP1 NR2F1
CRADD KAT8 IRX5 LOC100507217 ACTR3 HSBP1 SHH C3orf36 LARP6 MIR497HG CISD1 COL7A1 DECR1 ACTA2 KLHL11 RAB3GAP1 FAIM ATL2 HPX LRRC46 LIN54 ADRA1A HELZ ITPKB DUSP16
STUM DCUN1D4 KLHL15 NSMCE2 KDM2B PITHD1 ETFRF1 IMP3 PPP3CC POU3F1 CCT6A2P ASIC2 MIR3944 KRT4 ALPL RNPC3 IER3 KPNA5 PELI2 MRPL34 LIPG MIPEP KIFC2 COMMD6 NUFIP2
GPR153 MFSD2B KLHL25 FXYD6-FXYD2 PGPEP1 CDKN2AIP MERTK SEMA4B PDLIM1 ANKRD30BP2 APOL1 NAALADL1 SEC11C PNPT1 ELFN2 AUH KIF20B NDUFC2-KCTD14 CYP3A4 LPAR2 PBX1 KIF15 DENND3 HSPA12A PIN1
FBXO21 KRTAP10-3 ARMC7 HMGB3 EEIG2 OSBPL1A NUP37 H2AC1 DDX46 CEP192 GHRH MIR4298 LOC100131347 MED27 SIX4 KLHL14 SBF2 POLE3 IMPA1 RPL22 MAP4K2 MDFI LOC100133286 CHD8 ADGRG1
ECRG4 KNL1 BUD31 RNF207 RIMS3 MIR184 COL25A1 PPARD NUBPL PARP1 JMY CST8 ESX1 NF2 GHITM RAB11B G3BP2 PRDX1 ADGRA3 FAM169A BDH2 MCM2 CAMK2N1 ANKHD1 CLCC1
ADAM1A ATP6V1G2 KCTD20 C2orf15 PSMC5 PTPMT1 ATP5MJ NRROS PEAK1 EIF3D FECH NUP98 MIR659 LOC100506585 PRKY POGZ CTRL PACS2 HAT1 ADGRG5 LIN28B CCL17 PKMYT1 PHLPP1 MIR195
IARS2 SH2D3C C17orf75 BCAS4 KLHL10 RHBDF2 BAZ2B POLR2E IRAK4 CHAF1B CLDND1 CSTF2 DDX43 BTBD2 BAG3 EID1 PTPN1 PLXNA4 IFRD1 KCNG4 KIF14 HNRNPH1 APLP2 MYOT ASTL
PDHB CAND2 FGFR1OP2 HDDC2 B3GNT9 EPB41L4B CRYAB PKP2 MST1R CHST5 RBM34 KRTAP5-9 ARPC1B RNF216P1 ACADS DDX3X CD63 CYRIB OR2T6 NHERF4 MIR539 POLR2J LYN CAMK2G LDB1
RNF34 GSTO1 NEK7 DDA1 MDK MKRN2 MRPL54 LUC7L SCAMP1 VCF1 HTRA1 ATP8B2 CHMP4C ACP1 FBXO42 EPC1 ANKK1 PCGF5 PANK1 POP4 ADPGK ARV1 CCNB2 SFXN5 RSPH3
GFM1 CCDC14 GPR45 PDK3 CST9 NDUFAF5 LOC339874 DENND10P1 CTBP1-DT SLC67A2 MIR4281 NECAB1 C1orf122 ANO10 OR9G9 SERPINE1 RHO ACTN3 MRPL42 DNPEP MIR4426 MVB12B MIR3913-2 CDNF BIN3
FASTKD3 COMMD4 RCC2 HIF1AN NEFL POLR2G COX16 IDNK PAQR9 BRMS1L MIR4651 FEM1B PAIP2B MCUR1 SART1 LSM12 IKBKB CAPN2 CROCC EIF3A ITGA4 EEF2K NCR3LG1 PPT1 PMM2
PLEKHG6 SEMA6D H2AC17 MRPS22 LMO4 DEPDC7 CD151 MIR933 KLHL30 ASAH2B TIMCC GSDME DPP9 DENND6A LOC440028 MIR642B NMRAL1 FAM86EP RABGAP1 GAS6 SERHL CNOT6L SIRT2 MPZL1 HIC2
NASP RTP1 ORC1 SIRT6 LOC100130691 CAMSAP2 TMEM131L COX8A LOXL2 ALOX5 LFNG POLR2C CAPZA1 ABCA8 PIK3C3 RCAN3AS DYNLL2 FAM20C CDC25A BAGE4 PNCK CDK5R1 FOXP4 BCL2L2-PABPN1 MED16
MIR4792 PAK2 C6orf52 EXTL3 PXMP4 SHCBP1 GTPBP3 HTR6 PIGW MAMDC2 ADAM19 BSN LIN9 HCRT CA13 PROSER1 AKAP1 BLOC1S4 ETV4 DAPL1 MED13L GPR137C DDX11 FBXO27 RAB28
PLRG1 C11orf52 LRP11 PEX3 ASIC1 MIR3654 KDM7A EZH2 COL15A1 EGR2 GYG1 SGF29 FAM162A GAS1 NMRK1 MPPED2 HBP1 OLIG1 CALCOCO2 PPP3CA-DT MYH10 LOC283710 AMDHD1 LOC440700 HDIP1
RPL36AL CXCL8 PPP2R5C F12 ARPC1A ATRX LAMP2 MRPL33 MIR4321 KRTAP10-4 GFOD2 ARMC2 MAP3K6 GREB1L CYC1 RPLP2 DDHD2 H2AZ2 SEC22A CDK5RAP2 SIN3B MIR555 DCLRE1A ARHGEF10 NEK5
FRMPD2 IL15RA REEP3 FLJ21408 HNRNPR KCTD15 POLR1G JAK1 ADAM11 SLC1A4 MIR3925 DDX25 APOLD1 CRAMP1 NOL9 ARHGEF15 ITIH4 CARMIL2 NT5C3A C6orf120 NMI MYL6 OR1C1 BMS1P1 PLA2G4D
ONECUT2 NOP14-AS1 RAET1G MRPS27 ISOC2 NUDCD1 MRPS31 HYAL2 MIR124-3 GUCY2EP LNX2 RPAIN SLC71A2 RFX1 DRG1 MIR3945 PIBF1 FAM221A DNAAF2 RBMS1 GAB2 CLASRP MAN1B1 MAPK15 CA7
KLHL8 DPY19L2P3 POU6F1 ENPEP DNAJC24 RNF20 ILKAP RDM1 MMAA COX7C MIR484 CBLN1 GP9 COQ9 MIDEAS OR1Q1 SEC61G OTULINL SEMA5B SECISBP2L IL17C ATG9A PACSIN1 MARS1 MRFAP1
CRYBB2 ANKS1B KIF5C METTL25 NPM1 INSR DNAAF19 KISS1R DCK NANOS2 MEA1 ATP13A2 LOC100379224 CENPS DDX49 EPSTI1 PRKDC HDAC4 KHSRP ACSL5 SAV1 LOC100507053 KIAA2013 DNAJC9 DTX3L
CASTOR3P MBOAT7 PLEKHM3 SHLD1 GOLGA8B OAT PNOC P2RY1 DGKA GGN DNAAF11 MEIG1 HOXD3 MAB21L1 SELENOT ADAMTS20 AGAP2 HLA-E PBK FLII NAA11 FAM181B COX4I1 KIF13A PRG3
FGF14 AKAP8 BCL2L12 MTMR6 R3HDM1 LOC642361 MYLK-AS1 PIP4K2C AASDH OR2F2 NELL1 HNRNPA0 LOC285740 POFUT1 BCS1L OTUB2 H2AC8 NIPA1 GDPD5 MIR449C FRZB KANK1 SH3PXD2B SCARA5 RRP1B
COIL ZBED11 C8orf34 PPP1R1C MIR668 BECN1 AMER1 PDP2 MED6 IL12A PYGB APOL6 FBXO34 ASH1L ATF6B PIGM RAPH1 FBXO46 CCDC146 LTBP1 MAP10 MUM1 SEC62 APOBEC3F ESCO1
CARMIL1 FOSB MMP25 OR4K2 EXT2 C7orf25 RBM15B RCOR3 PRSS27 NR4A2 CBFB MIR877 PABPN1 NDFIP2 GLIS3 CCDC51 PEX12 INCENP ASTE1 ARPC4-TTLL3 CNOT7 MSMB CENPE PRKCA CACYBP
ARFGAP3 ARMH1 RAB33A GATB MRPL16 C7 ANKFY1 NKTR MIR4800 MEAF6 ARID5A ABI2 HERC2P2 CCNDBP1 ENOPH1 PLA2G4B MIR595 PTH2 MKRN1 MAGEA10 CDK5R2 RNF11 B9D1 OXNAD1 MCTP1
MIR1291 PANX1 OR2F1 LPGAT1 CTSS MIR4478 E2F8 SLC17A9 AUNIP FCER1G POLR2L SEC61A2 NUDT16L2P IER5 C12orf57 MIR219B COL6A5 BEST3 OR51B5 MBD4 NTRK3 CCDC61 RPL37A RPA4 MRPL44
MAGOHB NIPBL PRICKLE3 MICU1 HRAS NETO1 CTAGE7P MIR4468 MEI1 AZIN1 GALNT18 OXTR PTGES2 NKRF NAXE RBM39 GPR12 CBX4 PSMD14 FAM161A MED14 FETUB DMAC2 MCM6 GAS8-AS1
DCST2 MDH2 MIR615 NRP1 LCA5 EIF3F PARD6G MIP HMG20B NDST1 EXOC6B PGC MAP7D2 GJD2 RAB6B AP2A1 MIR4692 FES GNPDA1 BORA MIR942 MYH7B MED22 COQ2 AGER
RAB43 LAPTM4A MED29 POP7 ITGB1BP1 GPR50 DBIL5P PUS7L GLIPR1L2 LEP PDYN DHCR24 CYB561D1 CLTC GUCY2C IL17RA AQP8 MON2 LIAS MIR4461 MIR4715 CRYL1 COPS8 POLR3E NUF2
FAM149B1 MTMR9 KDM6A DYNC1H1 HRH2 POC1B-GALNT4 CLASP1 ACP2 FBXL20 MCEE EBF1 C12orf75 LOC100287015 NDUFA8 REG3A C16orf96 CCDC85C FBXW8 LOC100268168 ARF3 GRK2 LIMK2 NUDT1 FBRS MIR4453HG
GUSBP2 ATG7 LOC440600 EVC BEGAIN ME2 PRDM6 NFYA CENPV NPC1 PPY2P CHST2 CYFIP1 ARHGAP17 MSN SEMA3E PHC1 MAPKAPK5 CNTD1 CHUK SPEN-AS1 FRMD6-AS1 QTRT2 SEL1L PDK4
FOXD3 ELMO2 CCDC92 LRFN4 PPP2R5A MBIP LY86 HECW1 MT1F AGL AKAP17A AP3S2 LSG1 PRPF38B IPO8 RNF25 HNRNPUL2 IRS1 OCLN LOC100506071 MTURN BORCS7-ASMT PCDHB14 ESRRA MEGF6
IMMP2L OIP5-AS1 BCL9L C3orf70 IFT122 MRPL2 RASSF8 RCBTB2 EPN3 SAMD15 RHOA RITA1 DDOST ERP29 DHX33 ROMO1 EEF2KMT MIR548I4 CIMAP1D EPS8L1 PSMD13 DCAF15 PDAP1 MRPS12 CCDC159
DELE1 FAM124A RGS10 METAP2 CNEP1R1 SLC12A6 NAP1L1 PA2G4 MAP2K7 KCNE2 SIX6 ATF7IP INCA1 POGLUT2 RAB8A CDCP1 KCNJ4 ACSS2 PIMREG RHPN1 CAMTA1 GLS2 RBM4B PFKFB3 CALHM2
CYCS MIR550B1 CATSPERG PHTF2 SAT1 RABL2B OLA1 CAST ENO1 RPS13 COMMD9 MMGT1 ISLR AP4E1 NRIP2 KDM1A PTGER3 RPS10 RBM38 PTGIR CCS SENP3-EIF4A1 BRD7 C1GALT1 DYNLT3
